Gene signatures from one study
Organism: Mus musculus
Source: MSigDB 2026.2.Mm, chemical and genetic perturbations
Publication: Ikeda S et al., PMID 19188439
Datasets: GSE13874

Calcium signaling is a central regulator of cardiomyocyte growth and function. Calmodulin is a critical mediator of calcium signals. Because the amount of calmodulin within cardiomyocytes is limiting, the precise control of calmodulin expression is important for the regulation of calcium signaling. In this study, we show for the first time that calmodulin levels are regulated posttranscriptionally in heart failure. The cardiomyocyte-restricted microRNA miR-1 inhibited the translation of calmodulin-encoding mRNAs via highly conserved target sites within their 3' untranslated regions. In keeping with its effect on calmodulin expression, miR-1 downregulated calcium-calmodulin signaling through calcineurin to NFAT. miR-1 also negatively regulated the expression of Mef2a and Gata4, key transcription factors that mediate calcium-dependent changes in gene expression. Consistent with the downregulation of these hypertrophy-associated genes, miR-1 attenuated cardiomyocyte hypertrophy in cultured neonatal rat cardiomyocytes and in the intact adult heart. Our data indicate that miR-1 regulates cardiomyocyte growth responses by negatively regulating the calcium signaling components calmodulin, Mef2a, and Gata4.

IKEDA_MIR133_TARGETS_DN
Genes down-regulated in hypertrophic hearts (due to expression of constitutively active form of PPP3CA) and predicted to be targets of miR-133 microRNA. Source: Table 3S: miR-133 targets: Rel Expr (CN/Ntg) < 1.
5 genes: Asph, Btbd3, Ppp1r3a, Prrx1, Rb1cc1

IKEDA_MIR133_TARGETS_UP
Genes up-regulated in hypertrophic hearts (due to expression of constitutively active form of PPP3CA) and predicted to be targets of miR-133 microRNA. Source: Table 3S: miR-133 targets: Rel Expr (CN/Ntg) > 1.
44 genes: Actr3, Akap9, Ankrd12, Appbp2, Arpc5, Asph, Cdc42, Ctbp2, Cyld, Ddx3x, Dnajb6, Ebf2, Eif4g3, Elavl1, Fmnl2, Gnai3, Gpc6, Hif1a, Hs2st1, Lhfpl6, Mafk, Maml1, Myh9, Ncoa6, Ndrg1, Nfat5, Pitpnb, Ppp1r12a, Ppp2ca, Ptprd, Ptpro, Rabgap1, Rap2c, Raph1, Rbmx, Rbpj, Sacm1l, Sec61b, Sgpp1, Slc23a2, Slc6a6, Snx1, Usp32, Ywhaq

IKEDA_MIR1_TARGETS_DN
Genes down-regulated in hypertrophic hearts (due to expression of constitutively active form of PPP3CA) and predicted to be targets of miR-1 microRNA. Source: Table 3S: miR-1 targets: Rel Expr (CN/Ntg) < 1.
7 genes: Clcn3, Eif4e, Hspd1, Mmd, Mtss1, Rbfox1, Stk39

IKEDA_MIR1_TARGETS_UP
Genes up-regulated in hypertrophic hearts (due to expression of constitutively active form of PPP3CA) and predicted to be targets of miR-1 microRNA. Source: Table 3S: miR-1 targets: Rel Expr (CN/Ntg) > 1.
53 genes: Acvr1, Anp32e, Arcn1, Arf4, Arfip1, Arhgap21, Arrdc3, Atp6v1a, Bdnf, Cited2, Cltc, Cnn3, Coro1c, Cpeb1, Crem, Crim1, Ddx3x, E2f5, Edn1, Efnb2, Fndc3a, Fndc3b, Fzd7, Gclc, Gnpda2, Gprc5b, Hnrnpr, Igf1, Jag1, Kat6b, Ncl, Nfat5, Pdcd10, Pdcd4, Picalm, Plk2, Pmp22, Prkacb, Rrbp1, Rsbn1, Sec62, Sec63, Sf3b1, Smap1, Spred1, Syncrip, Tbc1d15, Tpm3, Ube2h, Vamp4, Ywhaq, Ywhaz, Zfp36l2

IKEDA_MIR30_TARGETS_DN
Genes down-regulated in hypertrophic hearts (due to expression of constitutively active form of PPP3CA) and predicted to be targets of miR-30 microRNA. Source: Table 3S: miR-30 targets: Rel Expr (CN/Ntg) < 1.
24 genes: Adgrl3, Ano4, Atp2a2, Bcl2l11, Cdh13, Chd9, Cpeb3, Esrrg, Gja1, Hspd1, Igf2r, Irx4, Mmd, Nedd4l, Pank1, Pcdh10, Ppp1r14c, Rabgap1l, Rbfox1, Rnf139, Satb2, Stk39, Tmeff1, Zdhhc17

IKEDA_MIR30_TARGETS_UP
Genes up-regulated in hypertrophic hearts (due to expression of constitutively active form of PPP3CA) and predicted to be targets of miR-30 microRNA. Source: Table 3S: miR-30 targets: Rel Expr (CN/Ntg) > 1.
117 genes: Actn1, Acvr1, Adgrl3, Ap3s1, Arf4, Arhgef6, Arid4a, Arid4b, Asap1, Atp2b1, B4galt5, Bcl2, Bdnf, Becn1, Bnc2, Calm1, Capza1, Cast, Ccnd2, Ccpg1, Cdk6, Celf2, Cfl2, Chd9, Clock, Cnot6, Cpeb2, Cpeb4, Cpne8, Csnk1g1, Ddah1, Ddx46, Dmd, Donson, Dpysl2, Dtna, Ell, Elmo1, Epc2, Fndc3a, Fndc3b, Galnt7, Gfpt2, Gm6740, Gna13, Gnao1, Golga4, Gtf2h1, Hdgfl3, Hic2, Ier5, Irs1, Irs2, Itsn1, Jun, Kdm3a, Kras, Large1, Lrrc17, Lrrc8d, Maf, Maml1, Man1a2, Map4k4, Marcks, Myh10, Ncam1, Nedd4, Nfat5, Nfib, Nova1, Nrip1, P4ha1, Papola, Pdcd10, Peli1, Phtf2, Pi4k2b, Pip4k2a, Plcb4, Ppfia1, Ppp1r12a, Ptbp3, Ptpn2, Rai14, Rap2c, Raph1, Rasa1, Rnf44, Rrad, Scaf4, Sec23a, Sema3a, Sema6d, Slc4a7, Slc6a6, Snai1, Socs6, Son, Sppl3, Ssbp2, Taok1, Tbc1d15, Tfdp1, Tnrc6a, Ube2d2a, Ube2j1, Ube2v2, Usp15, Usp34, Usp47, Vkorc1l1, Wdr44, Wdr7, Xpo1, Xpr1, Ywhaz
